GO0005614 interstitial matrix
Mus musculus, miEAA, miRWalk GO mature

microRNAs (9):
- mmu-miR-15a-5p
- mmu-miR-17-5p
- mmu-miR-19b-3p
- mmu-miR-1a-3p
- mmu-miR-301b-3p
- mmu-miR-362-5p
- mmu-miR-425-5p
- mmu-miR-758-3p
- mmu-miR-7b-5p
